X-linked spondyloepiphyseal dysplasia tarda
Homo sapiens, DISEASES (Jensen lab), knowledge channel; confidence from 1 to 5

A spondyloepiphyseal dysplasia that is characterized by impaired growth of bones of the spine and the ends of long bones in the arms and legs and has material basis in mutation in the SEDL gene on chromosome Xp22.

Identifier: DOID:0080362
Synonyms: SED tarda, X-linked; X-linked SED; X-linked SEDT
Parent terms: is a spinal disease; is a X-linked recessive disease; is a spondyloepiphyseal dysplasia tarda

Genes annotated directly (1):
- TRAPPC2 (trafficking protein particle complex subunit 2): confidence 5, MedlinePlus
